Factor: him-3 (HORMA domain-containing protein)
Species: Caenorhabditis elegans
Database: ChIP-Atlas target genes
Method: ChIP-seq peaks within 1 kb of the transcription start site, averaged over public experiments; at most 1,000 genes are listed

Genes ranked by mean peak score (238):
frm-5.2, C55C3.8, F39E9.14, srh-246, C26H9A.3, Y51B9A.5, K08D8.6, K08D8.1, C53C11.4, unc-82, ugt-24, C49A9.6, Y71A12B.12, ZK1053.2, T13G4.4, K08E7.8, Y8A9A.2, Y57G11C.8, Y57G11C.1130, snf-7, Y47H10A.4, Y62E10A.3, trf-2, str-52, srbc-20,
srv-21, sre-47, clec-9, Y41E3.13, pck-2, Y1A5A.1, C36E8.6, sdz-19, Y62H9A.7, Y80D4G.2, Y23H5B.3, srt-28, C24B9.3, asp-19, clec-223, Y54B9A.1, F52E10.4, snt-5, cdk-14, irld-1, oac-12, srsx-6, dsb-1, acl-13, Y66D12A.30,
clc-23, srz-32, fbxa-75, rgs-8.2, rgs-8.1, Y105C5A.10, fmo-2, C04B4.6, vamp-8, Y81B9A.2, clec-175, ZC262.7, Y53F4B.7, Y61B8B.3, C17H11.4, arrd-24, Y43F4A.4, catp-1, mans-1, fog-1, egas-1, Y94H6A.10, F58G11.4, msrp-2, nhr-141,
zfh-2, fkb-1, T25D1.3, his-66, his-65, his-58, his-57, his-47, cyp-31A2, D2030.2, ZK1248.17, H41C03.3, urm-1, taf-11.3, sly-1, sip-1, W01A11.1, srx-125, ZC334.12, set-21, rpl-7A, fbxa-221, srx-115, Y60A9A.1, elk-2,
M70.1, H17B01.2, nhr-163, hsp-1, his-56, his-55, his-46, his-45, B0035.21, snpc-1.3, F26A3.4, gtf-2H1, his-64, his-63, cyb-2.1, R12A1.3, mdt-26, ift-43, fut-3, his-48, fog-3, spcs-3, clec-47, K12H4.6, K12H4.5,
K12H4.3, gtnt-33, F21H12.3, clec-122, algn-7, duo-3, cyn-7, clu-1, bath-36, prp-40, Y75B12B.3, F08A8.8, rpa-2, Y73F4A.1, lgg-1, F14F7.5, nssp-50, sws-1, ogdh-1, W04G5.8, W04G5.16, M162.15, hsp-70, unc-45, hrg-6,
etfr-1, Y39A3B.7, F23B12.4, B0205.9, W07G1.1, T04B8.1, F56H6.2, ego-1, Y51H7C.13, Y51H7C.1, pqn-51, pph-5, mec-6, fbxb-72, K11D12.14, his-62, his-61, fbxl-2, sqrd-1, lin-42, rps-24, eelo-2, K09H11.11, kin-35, unc-85,
E02H9.3, Y53F4B.26, nssp-40, Y73B6BL.270, math-46, vha-13, supr-1, dnj-28, cept-2, B0205.1, rps-28, Y41D4B.4, mrps-35, gtf-2H5, F28H1.5, maph-1.3, cpt-2, Y62F5A.12, Y57G11C.5, C08F8.9, nrde-2, atad-3, hsp-16.49, hsp-16.11, spd-5,
npp-6, fat-6, ZK822.9, nhr-17, asp-1, Y55F3BL.6, F44E5.5, ins-37, eel-1, C50D2.6, srsx-7, Y48G1C.13, ufbp-1, rsp-2, rsp-1, his-60, his-59, him-5, kola-5, F09E5.8, wrb-1, osm-11, fbxa-36, elpc-4, Y50D4A.6,
C26B2.7, srj-38, his-68, his-67, atgp-2, alg-5, R05D7.3, C16C8.10, test-1, zig-9, mzt-1, enu-3.3, egg-5
